Phenotype: resistance to chemicals: increased (Dichlorophen)
Species: Saccharomyces cerevisiae S288C
Database: Saccharomyces Genome Database phenotype annotations
Parent terms: is a resistance to chemicals: increased

Genes whose perturbation gives this phenotype (21):
- APC5 (anaphase promoting complex subunit 5): null, heterozygous diploid, competitive growth, increased resistance to the IC20 concentration of dichlorophen relative to wt PMID:36087727
- ARP4 (Arp4p): null, heterozygous diploid, competitive growth, increased resistance to the IC50 concentration of dichlorophen relative to wt PMID:36087727
- BCP1 (protein-transporting protein BCP1): null, heterozygous diploid, competitive growth, increased resistance to the IC50 concentration of dichlorophen relative to wt PMID:36087727
- CDC25 (Ras family guanine nucleotide exchange factor CDC25): null, heterozygous diploid, competitive growth, increased resistance to the IC50 concentration of dichlorophen relative to wt PMID:36087727
- CDC45 (DNA replication initiation factor CDC45): null, heterozygous diploid, competitive growth, increased resistance to the IC20 concentration of dichlorophen relative to wt PMID:36087727
- COG3 (Golgi transport complex subunit COG3): null, heterozygous diploid, competitive growth, increased resistance to the IC50 concentration of dichlorophen relative to wt PMID:36087727
- ERG10 (acetyl-CoA C-acetyltransferase): null, heterozygous diploid, competitive growth, increased resistance to the IC20 concentration of dichlorophen relative to wt PMID:36087727
- GLN4 (glutamine--tRNA ligase): null, heterozygous diploid, competitive growth, increased resistance to the IC20 concentration of dichlorophen relative to wt PMID:36087727
- HYP2 (translation elongation factor eIF-5A): null, heterozygous diploid, competitive growth, increased resistance to the IC20 concentration of dichlorophen relative to wt PMID:36087727
- MOB2 (Mob2p): null, heterozygous diploid, competitive growth, increased resistance to the IC20 concentration of dichlorophen relative to wt PMID:36087727
- NOC2 (mRNA-binding ribosome synthesis protein NOC2): null, heterozygous diploid, competitive growth, increased resistance to the IC50 concentration of dichlorophen relative to wt PMID:36087727
- PRI2 (DNA primase subunit PRI2): null, heterozygous diploid, competitive growth, increased resistance to the IC20 concentration of dichlorophen relative to wt PMID:36087727
- RPA135 (DNA-directed RNA polymerase I core subunit RPA135): null, heterozygous diploid, competitive growth, increased resistance to the IC50 concentration of dichlorophen relative to wt PMID:36087727
- RPA190 (DNA-directed RNA polymerase I core subunit RPA190): null, heterozygous diploid, competitive growth, increased resistance to the IC50 concentration of dichlorophen relative to wt PMID:36087727
- RPL30 (60S ribosomal protein eL30 RPL30): null, heterozygous diploid, competitive growth, increased resistance to the IC20 concentration of dichlorophen relative to wt PMID:36087727
- RSC58 (Rsc58p): null, heterozygous diploid, competitive growth, increased resistance to the IC50 concentration of dichlorophen relative to wt PMID:36087727
- SFI1 (Sfi1p): null, heterozygous diploid, competitive growth, increased resistance to the IC50 concentration of dichlorophen relative to wt PMID:36087727
- SPC29 (Spc29p): null, heterozygous diploid, competitive growth, increased resistance to the IC20 concentration of dichlorophen relative to wt PMID:36087727
- TAF9 (chromatin modification protein): null, heterozygous diploid, competitive growth, increased resistance to the IC50 concentration of dichlorophen relative to wt PMID:36087727
- TRS20 (TRAPP subunit TRS20): null, heterozygous diploid, competitive growth, increased resistance to the IC20 concentration of dichlorophen relative to wt PMID:36087727
- YKL153W: null, heterozygous diploid, competitive growth, increased resistance to the IC50 concentration of dichlorophen relative to wt PMID:36087727
